Organism: Homo sapiens
Source: GTRD 20.06 (part 3 of 3)
Method: at least one ChIP-seq meta-cluster of the factor in the promoter, -1000 to +100 bp from the transcription start site

Bound genes, continued:
PIH1D1, PIH1D2, PIK3C2A, PIK3C2B, PIK3CA, PIK3CA-DT, PIK3CB, PIK3R1, PIK3R3, PIK3R4, PIKFYVE, PIM1, PIMREG, PIN1, PIN1-DT, PINX1, PIP4K2A, PIP4K2B, PIP4P1, PISD, PITHD1, PITPNA-AS1, PITPNB, PITPNC1, PITPNM1,
PITX1, PITX3, PIWIL4, PJVK, PKD1P6, PKIA, PKM, PKMYT1, PKN2, PKNOX1, PKNOX2, PKNOX2-DT, PKP2, PKP4, PLA2G15, PLA2G4E-AS1, PLA2G6, PLA2G7, PLAA, PLAG1, PLAGL1, PLAGL2, PLAU, PLAUR, PLBD2,
PLCB4, PLCG1-AS1, PLCH1, PLCL2, PLCXD1, PLCXD2, PLEKHA1, PLEKHA5, PLEKHA8, PLEKHB1, PLEKHD1, PLEKHF2, PLEKHG2, PLEKHG4B, PLEKHG5, PLEKHH1, PLEKHJ1, PLEKHM3, PLEKHO1, PLEKHO2, PLK1, PLK2, PLK3, PLK5, PLPBP,
PLPP1, PLPP3, PLPPR3, PLPPR5, PLXDC1, PLXNA3, PLXNA4, PLXNB1, PMEL, PMEPA1, PMPCA, PMPCB, PMS1, PMVK, PNISR, PNKD, PNMA8A, PNMA8B, PNO1, PNPLA4, PNPLA8, PNPO, PNRC1, PNRC1-DT, PNRC2,
POC5, POFUT1, POFUT2, POFUT4, POGK, POGZ, POLA1, POLB, POLD2, POLD3, POLD4, POLDIP2, POLE, POLE3, POLE4, POLG, POLG-DT, POLH, POLK, POLM, POLN, POLR1B, POLR1F, POLR1G, POLR1H,
POLR1HASP, POLR2B, POLR2D, POLR2H, POLR2I, POLR2J4, POLR2K, POLR2L, POLR3C, POLR3D, POLR3F, POLR3H, POM121, POM121C, POMGNT2, POMP, POMT2, POMZP3, POP4, POP5, POPDC3, POR, POT1, POU2F3, POU3F2,
POU3F3, POU4F1, POU6F1, PPA1, PPAN, PPAN-P2RY11, PPAT, PPFIA3, PPFIA4, PPHLN1, PPIB, PPIC, PPID, PPIG, PPIL3, PPIL4, PPM1A, PPM1B, PPM1D, PPM1L, PPM1M, PPME1, PPP1CA, PPP1CC, PPP1R10,
PPP1R11, PPP1R12A, PPP1R12B, PPP1R12C, PPP1R13B, PPP1R13B-DT, PPP1R13L, PPP1R14C, PPP1R15B, PPP1R21, PPP1R3E, PPP1R3F, PPP1R42, PPP1R7, PPP2CA, PPP2CB, PPP2R1A, PPP2R2D, PPP2R3A, PPP2R3B, PPP2R3C, PPP2R5A, PPP2R5B, PPP2R5C, PPP2R5CP,
PPP2R5E, PPP3CA, PPP3CA-DT, PPP3CB, PPP3CB-AS1, PPP3R1, PPP4C, PPP4R1, PPP4R2, PPP4R3A, PPP4R3B, PPP4R3B-DT, PPP4R4, PPP5D1P, PPP6C, PPP6R3, PPT1, PPT2, PPT2-EGFL8, PPWD1, PQBP1, PRADC1, PRC1, PRCC, PRCP,
PRDM10-DT, PRDM16, PRDM16-DT, PRDM4, PRDM5, PRDX1, PRDX2, PRDX3, PRDX6, PRELID1, PREX1, PRH1, PRH1-PRR4, PRIMA1, PRIMPOL, PRKAA1, PRKAA2, PRKAB2, PRKACA, PRKACB, PRKAG1, PRKAG2, PRKAR1A, PRKAR2A, PRKAR2A-AS1,
PRKAR2B, PRKCE, PRKCH, PRKCI, PRKCSH, PRKCZ, PRKCZ-DT, PRKD2, PRKD3, PRKD3-DT, PRKDC, PRKG1-AS1, PRKG2, PRKN, PRKRA, PRKRIP1, PRMT1, PRMT3, PRMT6, PRMT9, PROK2, PRORP, PROS1, PROSER1, PROSER3,
PRPF19, PRPF31, PRPF38A, PRPF38B, PRPF39, PRPF39-DT, PRPF4, PRPF40B, PRPF6, PRPH, PRPSAP1, PRPSAP2, PRR11, PRR14L, PRR3, PRR4, PRR5, PRRC1, PRRC2A, PRRC2B, PRRG2, PRRT1, PRRT4, PRSS23, PRSS35,
PRTG, PSAT1, PSCA, PSD3, PSEN2, PSIP1, PSKH1, PSMA1, PSMA2, PSMA3, PSMA5, PSMA7, PSMB1, PSMB5, PSMB6, PSMB7, PSMC2, PSMC3IP, PSMD1, PSMD10, PSMD11, PSMD12, PSMD13, PSMD14, PSMD14-DT,
PSMD2, PSMD4, PSMD6, PSMD8, PSMD9, PSME2, PSME3, PSME4, PSMF1, PSMG1, PSMG2, PSMG4, PSPH, PSRC1, PSTK, PTAR1, PTBP1, PTBP2, PTBP3, PTCD1, PTCD2, PTDSS1, PTDSS2, PTENP1, PTENP1-AS,
PTGES2, PTGES2-DT, PTGES3, PTGES3L, PTGES3L-AARSD1, PTH2R, PTHLH, PTK2B, PTMA, PTOV1, PTOV1-AS1, PTP4A1, PTP4A2, PTPA, PTPN11, PTPN14, PTPN21, PTPN4, PTPN9, PTPRA, PTPRE, PTPRF, PTPRG, PTPRG-AS1, PTPRS,
PTPRT-DT, PTPRZ1, PTRH1, PTRH2, PTRHD1, PTS, PUF60, PUM1, PUM2, PUM3, PURB, PURG, PUS10, PUS7, PUS7L, PUSL1, PVR, PWP1, PWWP2A, PXDC1, PXDN, PXK, PXMP2, PXT1, PYGO1,
PYGO2, PYROXD2, PZP, QARS1, QKI, QPCTL, QPRT, QRICH1, QRSL1, QSER1, QTMAN, QTRT1, QTRT2, R3HCC1L, R3HDM1, R3HDM2, R3HDM2-DT, RAB10, RAB11A, RAB11B, RAB11FIP2, RAB11FIP3, RAB11FIP4, RAB12, RAB14,
RAB18, RAB1A, RAB21, RAB22A, RAB23, RAB24, RAB27A, RAB28, RAB2A, RAB2B, RAB30, RAB30-DT, RAB31, RAB33A, RAB33B, RAB33B-AS1, RAB39A, RAB39B, RAB3C, RAB3GAP1, RAB3IL1, RAB40C, RAB4B, RAB5A, RAB5B,
RAB5IF, RAB7A, RAB8A, RAB8B, RABAC1, RABGAP1, RABGAP1L, RABGAP1L-DT, RABGEF1, RABL3, RAC1, RACGAP1, RACK1, RAD1, RAD17, RAD18, RAD21, RAD21-AS1, RAD51AP1, RAD9A, RAD9B, RAE1, RAET1K, RAF1, RAI1,
RAI14, RALA, RALB, RALBP1, RALGAPA2, RALGAPB, RALY, RAMP1, RAN, RANBP1, RANBP10, RANBP17, RANBP2, RANBP6, RANBP9, RANGAP1, RAP1B, RAP1GAP2, RAP2B, RAPGEF4, RARA, RARS2, RASA1, RASAL1, RASAL3,
RASD1, RASGEF1A, RASGEF1B, RASGRP1, RASGRP2, RASL10B, RASSF1, RASSF1-AS1, RASSF10, RASSF3, RASSF3-AS1, RASSF7, RASSF8, RASSF8-AS1, RAVER2, RAX, RB1-DT, RB1CC1, RBBP4, RBBP5, RBBP6, RBBP8NL, RBBP9, RBCK1, RBFA,
RBFOX2, RBKS, RBM12, RBM14, RBM14-RBM4, RBM15B, RBM17, RBM18, RBM19, RBM20, RBM22, RBM23, RBM24, RBM26, RBM26-AS1, RBM27, RBM27-POU4F3, RBM28, RBM39, RBM4, RBM42, RBM45, RBM48, RBM5, RBM6,
RBM7, RBM8A, RBMS1, RBMS3, RBMXL1, RBP7, RBPMS, RC3H1, RC3H1-DT, RC3H2, RCAN1, RCAN2, RCAN2-DT, RCBTB1, RCE1, RCHY1, RCL1, RCN1, RCOR1, RDH14, RDX, RECQL4, RECQL5, REEP3, REEP5,
REEP6, REL, REL-DT, RELT, REPIN1, RERE, RESF1, REST, RETREG1, RETREG1-AS1, RETREG2, REV3L, REXO1, REXO2, RFC1, RFC2, RFC3, RFC4, RFC5, RFNG, RFT1, RFX1, RFX3, RFX4, RFX5,
RFX5-AS1, RFX6, RFXANK, RGMA, RGMB, RGMB-AS1, RGP1, RGS10, RGS12, RGS2, RGS5, RGS7, RHBDD1, RHBDD2, RHBDD3, RHEB, RHOBTB3, RHOC, RHOF, RHOQ, RHOT1, RHOT2, RIC1, RIC8A, RIC8B,
RICTOR, RIF1, RILP, RILPL1, RIMKLA, RIMKLB, RIMOC1, RIMS1, RIMS2, RIMS4, RING1, RIOK3, RIPK1, RIPK2, RIPOR1, RITA1, RLF, RLIG1, RMC1, RMDN3, RMI1, RMND1, RMND5B, RMP24, RMP64,
RMST, RN7SKP114, RN7SKP175, RN7SL2, RN7SL832P, RNA5SP283, RNASEH1, RNASEH1-DT, RNASEH2A, RNASEH2C, RND2, RNF11, RNF115, RNF121, RNF123, RNF126, RNF138, RNF139, RNF139-DT, RNF141, RNF146, RNF166, RNF167, RNF182, RNF19A,
RNF19B, RNF208, RNF213-AS1, RNF214, RNF220, RNF24, RNF25, RNF26, RNF31, RNF34, RNF38, RNF40, RNF43, RNF5, RNF7, RNFT1, RNFT1-DT, RNFT2, RNGTT, RNH1, RNMT, RNPC3, RNPC3-DT, RNPEPL1, RNPS1,
RNU2-17P, RNU4-2, RNU4ATAC, RNU6-1115P, RNU6-2, RNU6-664P, RNU6-92P, RNU6ATAC, RNU7-12P, RNU7-27P, RNVU1-1, RNVU1-19, RNVU1-21, RNVU1-22, RNVU1-2A, RNVU1-31, RNY1, RNY4, RO60, ROBO2, ROCK1, ROCK2, ROGDI, ROM1, ROMO1,
RORA-AS1, RP9, RP9P, RPA1, RPA2, RPAP3, RPE, RPF2, RPGRIP1L, RPIA, RPL10, RPL13, RPL13P5, RPL15, RPL18, RPL21, RPL23, RPL23AP79, RPL24, RPL27A, RPL29, RPL3, RPL31, RPL32, RPL36,
RPL36AL, RPL38, RPL4, RPL41, RPL5, RPL6, RPL7L1, RPL8, RPL9, RPLP2, RPN1, RPN2, RPP14, RPP30, RPPH1, RPRD1B, RPRD2, RPRM, RPS11, RPS12P6, RPS13, RPS15A, RPS17, RPS18, RPS19BP1,
RPS2, RPS21, RPS21-DT, RPS21P5, RPS23, RPS26, RPS28, RPS3, RPS4XP16, RPS6, RPS6KA1, RPS6KA2, RPS6KA5, RPS6KB1, RPS6KB2, RPS7, RPS8, RPSAP31, RPTOR, RPUSD2, RRAGC, RRAGC-DT, RRAS2, RRBP1, RREB1,
RRM1, RRM2, RRP1, RRP15, RRP1B, RRP36, RRP7A, RRP9, RSAD1, RSAD2, RSBN1, RSBN1L, RSPH3, RSPH4A, RSPO1, RSPO2, RSPO3, RSRC1, RTF1, RTF2, RTKN2, RTL6, RTN1, RTN3, RTN4,
RTN4IP1, RTRAF, RTTN, RUBCN, RUFY1, RUFY2, RUFY3, RUNDC1, RUNDC3A, RUNDC3B, RUNX1T1, RUSC2, RUSF1, RUSF1-DT, RUVBL1, RWDD1, RXRB, RXRG, RYR2, S100A2, S1PR2, SACM1L, SAE1, SAFB, SAFB2,
SALL1, SALL2, SAMD13, SAMD3, SAMD4A, SAMD4B, SAMD5, SAMD8, SAMTOR, SANBR, SAP30, SAP30-DT, SAP30BP, SAR1B, SARAF, SARNP, SARS2, SART1, SART3, SASH1, SASS6, SAT2, SATB2, SATL1, SAV1,
SAXO1, SBDSP1, SBNO1, SBNO1-AS1, SBNO2, SC5D, SCAANT1, SCAF1, SCAF11, SCAF8, SCAMP3, SCAMP5, SCAND3, SCAND3-AS1, SCAP, SCARNA2, SCD, SCFD2, SCG3, SCGB3A1, SCLY, SCN1B, SCN5A, SCN8A, SCN9A,
SCRIB, SCRN1, SCRN3, SCUBE1, SCUBE2, SCUBE3, SCYL2, SDAD1P1, SDC2, SDE2, SDF2, SDF2L1, SDHA, SDHAF2, SDHAP1, SDHB, SDHC, SDK1, SDK2, SDR39U1, SEC13, SEC14L1, SEC22A, SEC22B, SEC22C,
SEC23A, SEC23A-AS1, SEC23B, SEC24C, SEC31A, SEC61A1, SEC61B, SEC61G, SEC61G-DT, SECISBP2, SECISBP2L, SELENOF, SELENOI, SELENOK, SELENOT, SELENOW, SEMA3C, SEMA3D, SEMA3F, SEMA4A, SEMA4B, SEMA4C, SEMA5B, SEMA6D, SENP1,
SENP2, SENP3, SENP5, SENP6, SENP7, SEPHS1, SEPTIN1, SEPTIN10, SEPTIN11, SEPTIN2, SEPTIN4, SEPTIN6, SEPTIN7, SEPTIN7-DT, SEPTIN7P13, SEPTIN7P2, SEPTIN9, SERBP1, SERGEF, SERHL2, SERP1, SERPINB1, SERPINB8, SERPINE2, SERPING1,
SERPINI1, SERTAD2, SERTAD3, SERTAD3-AS1, SESN1, SESN3, SET, SETD1A, SETD3, SETD4, SETD5, SETMAR, SETX, SEZ6, SF1, SF3A1, SF3A2, SF3A3, SF3B2, SF3B3, SF3B4, SF3B5, SFMBT1, SFPQ, SFR1,
SFRP1, SFRP5, SFSWAP, SFT2D2, SFT2D3, SFTPC, SFXN2, SFXN4, SGCB, SGK3, SGMS1, SGO1, SGO2, SGTA, SGTB, SH2B1, SH2D3C, SH2D5, SH2D7, SH3BP1, SH3GL1, SH3GL2, SH3PXD2A, SH3PXD2B, SH3RF3,
SHANK2, SHARPIN, SHBG, SHC2, SHC4, SHCBP1, SHE, SHF, SHH, SHISA5, SHISA6, SHISA9, SHLD1, SHLD3, SHROOM3, SHTN1, SIAE, SIAH1, SIDT1, SIDT2, SIGIRR, SIGMAR1, SIK2, SIKE1, SIL1,
SIM1, SIM2, SINHCAF, SIRT1, SIRT2, SIRT3, SIRT4, SIVA1, SIX3-AS1, SKA1, SKA2, SKAP1, SKI, SKIC2, SKIC3, SKIC8, SKIDA1, SKIL, SKOR1, SKP2, SLBP, SLC10A7, SLC12A4, SLC12A5, SLC12A5-AS1,
SLC12A6, SLC12A7, SLC12A8, SLC14A2, SLC16A14, SLC16A2, SLC16A3, SLC16A6, SLC17A7, SLC18A2, SLC18A3, SLC1A2, SLC1A4, SLC1A6, SLC20A1, SLC20A2, SLC22A17, SLC22A23, SLC22A4, SLC22A5, SLC24A1, SLC24A4, SLC25A10, SLC25A11, SLC25A12,
SLC25A15, SLC25A16, SLC25A19, SLC25A23, SLC25A25, SLC25A26, SLC25A29, SLC25A3, SLC25A32, SLC25A36, SLC25A40, SLC25A42, SLC25A44, SLC25A5, SLC25A5-AS1, SLC25A53, SLC25A6, SLC26A5, SLC27A1, SLC27A2, SLC27A4, SLC27A5, SLC29A2, SLC29A3, SLC2A1,
SLC2A1-DT, SLC2A4, SLC30A10, SLC30A2, SLC30A4, SLC30A5, SLC30A9, SLC32A1, SLC33A1, SLC33A2, SLC35A1, SLC35A3, SLC35A4, SLC35A5, SLC35B1, SLC35B2, SLC35B4, SLC35D1, SLC35E1, SLC35E2B, SLC35F2, SLC35F3, SLC35F4, SLC35F5, SLC35G2,
SLC37A3, SLC38A2, SLC38A2-AS1, SLC38A6, SLC39A1, SLC39A13, SLC39A14, SLC39A6, SLC39A7, SLC3A2, SLC41A3, SLC41A3-AS1, SLC43A2, SLC46A1, SLC46A3, SLC47A1P1, SLC4A10, SLC4A11, SLC4A1AP, SLC4A2, SLC4A7, SLC5A6, SLC66A1, SLC6A2, SLC6A20,
SLC71A2, SLC71A3P, SLC7A1, SLC7A10, SLC7A14, SLC7A2, SLC7A7, SLC8A1, SLC9A2, SLC9A3, SLC9A5, SLC9A6, SLC9B1, SLF1, SLF2, SLIRP, SLIT3, SLMAP, SLU7, SLX9, SMAD1, SMAD5, SMAD7, SMAP1, SMARCA4,
SMARCA5, SMARCAD1, SMARCAD1-DT, SMARCD2, SMC3, SMC4, SMCO4, SMCR8, SMG1P3, SMG5, SMG6, SMG7, SMG7-AS1, SMG8, SMIM14, SMIM14-DT, SMIM19, SMIM2-AS1, SMIM30, SMIM7, SMOX, SMPD1, SMPD4, SMU1, SMURF1,
SMYD4, SMYD5, SNAI1, SNAI3-AS1, SNAP23, SNAP29, SNAP47, SNAPC4, SNAPC5, SNCAIP, SNF8, SNHG10, SNHG15, SNHG19, SNHG21, SNHG29, SNHG31, SNHG7, SNORA21, SNORA26, SNORA74D, SNORA78, SNORD118, SNORD12C, SNORD15A,
SNORD43, SNORD46, SNORD55, SNORD59A, SNORD60, SNORD95, SNPH, SNRNP70, SNRPA, SNRPA1, SNRPA1-DT, SNRPC, SNRPD2, SNRPD3, SNRPF, SNRPF-DT, SNRPG, SNRPN, SNTA1, SNTB2, SNTG2, SNTG2-AS1, SNUPN, SNW1, SNX11,
SNX13, SNX15, SNX16, SNX17, SNX2, SNX24, SNX25, SNX27, SNX30, SNX30-DT, SNX32, SNX5, SNX8, SNX9, SOAT1, SOBP, SOCS3, SOCS3-DT, SOCS4, SOCS5, SOD2, SON, SORBS2, SORBS3, SORCS1,
SORCS3, SORT1, SOS1, SOS2, SOWAHA, SOWAHB, SOWAHC, SOX1, SOX10, SOX13, SOX2, SOX2-OT, SOX21, SOX21-AS1, SOX5, SOX6, SOX8, SP1, SP2, SP3, SP8, SPA17, SPACA9, SPAG5, SPAG7,
SPAG9, SPART, SPATA1, SPATA20, SPATA24, SPATA33, SPATA6, SPATA7, SPATC1L, SPATS2L, SPC25, SPCS2, SPCS3, SPECC1, SPECC1L, SPECC1L-ADORA2A, SPEF1, SPESP1, SPG11, SPG21, SPHK2, SPICE1, SPIDR, SPIN1, SPINDOC,
SPINT2, SPIRE2, SPNS1, SPOCK1, SPOPL, SPPL2A, SPPL2B, SPRED1, SPRED2, SPRED3, SPRING1, SPRYD3, SPRYD4, SPSB3, SPTAN1, SPTB, SPTBN4, SPTLC1, SPTLC2, SPTY2D1, SQLE, SQLE-DT, SQSTM1, SRCAP, SREBF1,
SREBF2, SREK1IP1, SRF, SRFBP1, SRGAP3, SRI, SRP72, SRP9, SRPK1, SRPRA, SRPRB, SRR, SRRD, SRRM1, SRRM2, SRRM3, SRRM5, SRSF1, SRSF10, SRSF11, SRSF2, SRSF3, SRSF5, SRXN1, SS18L1,
SS18L2, SSBP1, SSBP2, SSBP3, SSBP4, SSH2, SSNA1, SSR1, SSR4, SSR4P1, SSU72, SSU72-AS1, SSX2IP, ST13, ST20, ST20-MTHFS, ST3GAL1, ST3GAL2, ST3GAL4, ST3GAL5, ST6GALNAC2, ST6GALNAC6, ST7L, ST8SIA2, ST8SIA5,
ST8SIA5-DT, STAG2, STAP2, STARD10, STARD3NL, STARD4, STARD7, STAT1, STAT2, STAT3, STAT4-AS1, STAT5B, STAU1, STAU2, STEEP1, STIL, STIM1, STIM1-AS1, STIP1, STK11IP, STK16, STK24, STK25, STK26, STK32A,
STK32C, STK35, STK36, STK38, STK40, STKLD1, STMN1, STOML2, STON2, STOX2, STRADA, STRADB, STRBP, STRIP1, STRIP2, STRN, STRN3, STX12, STX16, STX16-NPEPL1, STX18, STX18-AS1, STX3, STXBP3, STXBP5,
STXBP5L, STXBP6, STYX, SUB1, SUCLA2, SUCLA2-AS1, SUCLG2, SUCLG2-DT, SUCO, SUGCT, SUGP1, SUGT1, SUGT1-DT, SUGT1P1, SUGT1P4-STRA6LP, SUGT1P4-STRA6LP-CCDC180, SUMO1, SUMO2, SUN1, SUPT20H, SUPT3H, SUPT4H1, SUPT6H, SUPT7L, SUPV3L1,
SURF4, SUSD5, SUSD6, SUV39H2, SV2B, SWI5, SYAP1, SYF2P2, SYK, SYMPK, SYNCRIP, SYNGAP1, SYNGR4, SYNJ1, SYNJ2, SYNPO2, SYP, SYT4, SYT6, SYT7, SYTL1, SYVN1, SZRD1, SZT2, TAB2,
TAC1, TACC1, TACO1, TADA1, TADA2B, TAF10, TAF11, TAF12, TAF13, TAF15, TAF1B, TAF1D, TAF3, TAF5, TAF5L, TAF6L, TAF8, TAF9, TAF9B, TAFA2, TAFA4, TAGAP-AS1, TAGLN, TAGLN3, TALDO1,
TANK, TAOK1, TAOK2, TAPT1, TAPT1-AS1, TARBP1, TARDBP, TARS1, TARS2, TAS1R1, TASOR2, TATDN2, TATDN3, TAX1BP1, TAX1BP3, TBC1D1, TBC1D10B, TBC1D13, TBC1D14, TBC1D15, TBC1D16, TBC1D17, TBC1D22A, TBC1D23, TBC1D2B,
TBC1D30, TBC1D31, TBC1D5, TBC1D8-AS1, TBC1D9, TBCB, TBCC, TBCCD1, TBCEL, TBCK, TBK1, TBKBP1, TBL1X, TBL1XR1, TBL3, TBP, TBPL1, TBX20, TBXAS1, TCAF1, TCEA2, TCEANC, TCEANC2, TCERG1, TCF12,
TCF15, TCF25, TCF4, TCF7L1, TCF7L2, TCP1, TCP11L2, TCTA, TCTN2, TCTN3, TDG, TDP1, TDRD10, TDRP, TEAD2, TECPR2, TEDC1, TEDC2, TEF, TEFM, TEKT2, TEN1, TEN1-CDK3, TENM3, TENT5A,
TEPSIN, TERF1, TERF2, TESC, TESK1, TESMIN, TET1, TET2, TEX10, TEX22, TEX38, TEX9, TFAM, TFAP2A, TFAP2C, TFAP2E-AS1, TFAP4, TFDP2, TFE3, TFEB, TFIP11, TFIP11-DT, TFPT, TGFBR2, TGFBR3,
TGFBR3L, TGIF2, TGIF2-RAB5IF, TGS1, THADA, THAP12, THAP2, THAP4, THAP5, THAP6, THAP8, THAP9, THAP9-AS1, THBS3, THBS3-AS1, THBS4, THBS4-AS1, THEM4, THEM6, THG1L, THOC1, THOC2, THOC5, THOC7, THRAP3,
THUMPD1, THUMPD3, THUMPD3-AS1, THYN1, TIAL1, TIAM1-AS1, TICRR, TIGAR, TIGD4, TIGD5, TIGD7, TIMM10, TIMM10B, TIMM13, TIMM17B, TIMM21, TIMM22, TIMM29, TIMM44, TIMM50, TIMMDC1, TIPIN, TIRAP, TJAP1, TJP1,
TJP2, TJP3, TK1, TK2, TLCD3A, TLCD5, TLE1, TLE1-DT, TLE3, TLE4, TLE6, TLK1, TLK2, TLN1, TLN2, TLNRD1, TLX1, TLX1NB, TM2D1, TM2D3, TM4SF19-AS1, TM6SF1, TM9SF2, TM9SF3, TM9SF4,
TMA16, TMBIM4, TMBIM6, TMCC1, TMCC1-DT, TMCO1, TMED2, TMED4, TMED5, TMED7, TMED7-TICAM2, TMED9, TMEFF1, TMEFF2, TMEM101, TMEM106B, TMEM108, TMEM115, TMEM116, TMEM117, TMEM120A, TMEM126A, TMEM127, TMEM128, TMEM132A,
TMEM132B, TMEM134, TMEM143, TMEM147, TMEM147-AS1, TMEM14A, TMEM14B, TMEM14B-DT, TMEM14C, TMEM161B, TMEM161B-DT, TMEM164, TMEM167B, TMEM167B-DT, TMEM168, TMEM169, TMEM170B, TMEM175, TMEM176A, TMEM176B, TMEM179B, TMEM181, TMEM183A, TMEM187, TMEM198,
TMEM198B, TMEM200A, TMEM200B, TMEM203, TMEM208, TMEM214, TMEM215, TMEM218, TMEM219, TMEM220, TMEM221, TMEM222, TMEM229B, TMEM230, TMEM231, TMEM237, TMEM240, TMEM242, TMEM245, TMEM248, TMEM250, TMEM253, TMEM254, TMEM255B, TMEM256,
TMEM259, TMEM263, TMEM263-DT, TMEM272, TMEM275, TMEM30A-DT, TMEM38A, TMEM38B, TMEM39A, TMEM39B, TMEM41A, TMEM41B, TMEM42, TMEM45A, TMEM51, TMEM51-AS1, TMEM54, TMEM59, TMEM59L, TMEM62, TMEM67, TMEM68, TMEM69, TMEM70, TMEM74,
TMEM79, TMEM86A, TMEM87A, TMEM87B, TMEM94, TMEM9B, TMF1, TMOD2, TMPO, TMPO-AS1, TMPPE, TMSB10, TMTC3, TMTC4, TMX1, TMX2, TMX2-CTNND1, TMX3, TNFAIP1, TNFAIP2, TNFRSF10C, TNFRSF11B, TNFRSF1B, TNIK, TNIP1,
TNIP2, TNKS, TNKS2-DT, TNNT1, TNPO2, TNPO3, TNRC18, TNRC6A, TOB1, TOB1-AS1, TOB2, TOE1, TOGARAM1, TOLLIP, TOLLIP-DT, TOM1, TOM1L2, TOMM22, TOMM40, TOMM6, TONSL, TOP1, TOP2B, TOP3A, TOP3B,
TOPBP1, TOR1A, TOR1AIP1, TOR1AIP2, TOX2, TOX4, TP53BP1, TP53INP2, TP53TG5, TPBG, TPBGL, TPD52L2, TPI1P2, TPK1, TPM1, TPM2, TPM3, TPM4, TPP2, TPR, TPRA1, TPRG1L, TPRKB, TPRN, TPST1,
TPT1, TRA2B, TRAF3IP2-AS1, TRAF7, TRAIP, TRAJ23, TRAJ24, TRAK1, TRAK2, TRAM1, TRAM1L1, TRAP1, TRAPPC10, TRAPPC13, TRAPPC2B, TRAPPC2L, TRAPPC3, TRAPPC6A, TRAPPC9, TRAV13-2, TRCR1, TRDMT1, TREX1, TREX2, TRHDE,
TRIAP1, TRIB1, TRIM23, TRIM26, TRIM3, TRIM33, TRIM35, TRIM36, TRIM37, TRIM39, TRIM41, TRIM47, TRIM52, TRIM65, TRIM7, TRIOBP, TRIP10, TRIP11, TRIP12, TRIP13, TRIP4, TRIR, TRIT1, TRMT1, TRMT10A,
TRMT10B, TRMT10C, TRMT11, TRMT13, TRMT2A, TRMT44, TRMT5, TRMT6, TRMT61A, TRMT61B, TRMU, TRNAU1AP, TRNP1, TRPC1, TRPM7, TRUB1, TSC1, TSC2, TSC22D1, TSC22D1-AS1, TSC22D4, TSEN2, TSEN54, TSFM, TSG101,
TSGA10, TSHZ2, TSKU, TSKU-AS1, TSLIG1, TSLIG2, TSLIG3B, TSLP, TSN, TSNAXIP1, TSPAN10, TSPAN3, TSPAN31, TSPAN4, TSPAN5, TSPAN9, TSPY26P, TSR2, TSR3, TST, TTBK1, TTBK2, TTC1, TTC16, TTC17,
TTC19, TTC21A, TTC21B, TTC23L, TTC27, TTC28-AS1, TTC29, TTC3, TTC41P, TTC8, TTC9C, TTI1, TTK, TTLL1, TTLL11, TTLL12, TTLL5, TTLL6, TTLL7, TTYH2, TUB, TUBA1B, TUBA4A, TUBB2A, TUBB2B,
TUBB3, TUBB8P1, TUBD1, TUBE1, TUBGCP2, TUBGCP3, TUBGCP6, TUFM, TUG1, TULP4, TUT4, TUT7, TVP23B, TWF1, TWF2-DT, TWNK, TWSG1, TWSG1-DT, TXK, TXLNG, TXN2, TXNDC11, TXNDC12, TXNDC15, TXNDC16,
TXNDC17, TXNDC9, TXNIP, TXNL1, TXNL4A, TXNL4B, TYK2, TYMS, TYRO3, TYW1, TYW3, TZMP1, U2AF1, U2SURP, U47924.1, UACA, UAP1, UBA1, UBA5, UBA52, UBAC1, UBAC2, UBAC2-AS1, UBALD1, UBAP2,
UBAP2L, UBASH3B, UBB, UBC, UBE2B, UBE2D1, UBE2D2, UBE2D3, UBE2E2, UBE2E2-DT, UBE2E3, UBE2H, UBE2I, UBE2J1, UBE2J2, UBE2N, UBE2Q1, UBE2Q2, UBE2S, UBE2V1, UBE2V2, UBE3B, UBE4A, UBE4B, UBIAD1,
UBL3, UBN1, UBP1, UBQLN1, UBQLN1-AS1, UBQLN4, UBR1, UBR4, UBR5, UBR7, UBTD2, UBTF, UBXN11, UBXN4, UBXN7, UCHL1, UCHL1-DT, UCHL5, UCK1, UCP2, UFD1, UFD1-AS1, UFL1, UFM1, UGCG,
UHMK1, UHRF1, UIMC1, ULBP1, ULK2, ULK4, UMPS, UNC13A, UNC5A, UNC5B, UNC79, UNC93B1, UNG, UNKL, UNKL-AS1, UPF1, UPP2, UQCC2, UQCC4, UQCC5, UQCC6, UQCRB, UQCRB-AS1, UQCRFS1-DT, UQCRH,
UQCRQ, URB2, UROD, UROS, USB1, USE1, USF1, USF3, USO1, USP1, USP10, USP13, USP14, USP15, USP16, USP19, USP20, USP22, USP28, USP30, USP31, USP32, USP35, USP36, USP38,
USP39, USP4, USP40, USP42, USP43, USP45, USP46-DT, USP48, USP49, USP54, USP7-AS1, USP8, USP9X, USPL1, UTP11, UTP14A, UTP15, UTP18, UTS2B, UVRAG, UVSSA, UXS1, UXT, VAC14, VAMP3,
VAMP4, VAMP8, VANGL2, VAPA, VARS1, VASP, VAT1, VAT1L, VAX2, VCAM1, VCF1, VCPKMT, VDAC1, VDAC2, VDAC3, VEGFA, VEPH1, VEZF1, VEZT, VGLL3, VGLL4, VIM, VIM-AS1, VIPR1, VIRMA,
VIRMA-DT, VKORC1L1, VLDLR, VLDLR-AS1, VMA12, VMA21, VMA22, VMP1, VPS11, VPS13A, VPS13B, VPS13B-DT, VPS13C, VPS13D, VPS18, VPS25, VPS26A, VPS26C, VPS28, VPS29, VPS33A, VPS33B, VPS33B-DT, VPS35L, VPS37A,
VPS37C, VPS45, VPS4B, VPS50, VPS51, VPS54, VPS9D1, VRK1, VSIG10, VSTM2L, VTA1, VTI1A, VWA5B1, VWA5B2, VWA8, VWA8-AS1, VWDE, WAC, WAPL-DT, WARS1, WARS2, WARS2-AS1, WASF3, WASH3P, WASHC2A,
WASHC2C, WASHC2FP, WASHC5, WASL, WASL-DT, WBP1, WBP2, WDCP, WDFY1, WDFY3, WDFY3-AS2, WDHD1, WDPCP, WDR11, WDR11-DT, WDR13, WDR17, WDR18, WDR19, WDR24, WDR25, WDR3, WDR35, WDR35-DT, WDR36,
WDR37, WDR4, WDR43, WDR46, WDR48, WDR53, WDR5B, WDR5B-DT, WDR62, WDR74, WDR75, WDR77, WDR81, WDR82, WDR83, WDR83OS, WDR90, WDR91, WDTC1, WEE1, WEE2-AS1, WFDC3, WFIKKN1, WHR1, WHRN,
WIPF2, WIZ, WNK1, WNK2, WNT1, WNT3A, WNT5B, WNT6, WNT7B, WNT9B, WRN, WSB1, WSB2, WSCD1, WTAP, WTIP, WWC2-AS2, WWOX, WWP2, WWTR1, WWTR1-AS1, XAB2, XBP1, XKR5, XKR6,
XNDC1N, XPC, XPNPEP3, XPO4, XPO5, XPO6, XPO7, XPOT, XPOTP1, XRCC1, XRCC2, XRCC3, XRN1, XRN2, XRRA1, XXYLT1, YAE1, YAE1-DT, YAF2, YBEY, YBX1, YES1, YIPF2, YIPF4, YIPF6,
YJU2, YJU2B, YKT6, YLPM1, YPEL5, YRDC, YTHDC1, YTHDC2, YTHDF2, YWHAB, YWHAQ, YWHAZ, YY1AP1, Y_RNA, Z82244.2, Z93930.2, Z98752.4, ZBED1, ZBED5, ZBED5-AS1, ZBED6, ZBED8L, ZBTB11, ZBTB11-AS1, ZBTB12,
ZBTB14, ZBTB16, ZBTB17, ZBTB18, ZBTB35, ZBTB37, ZBTB4, ZBTB40, ZBTB41, ZBTB43, ZBTB48, ZBTB5, ZBTB7B, ZBTB7C, ZBTB8A, ZBTB8B, ZC3H11A, ZC3H12A, ZC3H12C, ZC3H13, ZC3H14, ZC3H15, ZC3H18, ZC3H3, ZC3H4,
ZC3H6, ZC3H7A, ZC3H7B, ZC3H8, ZC3HC1, ZCCHC10, ZCCHC14, ZCCHC2, ZCCHC24, ZCCHC7, ZCCHC9, ZCRB1, ZCWPW1, ZCWPW2, ZDHHC13, ZDHHC16, ZDHHC17, ZDHHC22, ZDHHC24, ZDHHC3, ZDHHC5, ZDHHC6, ZDHHC7, ZDHHC8, ZEB2,
ZER1, ZFAND2A, ZFAND2A-DT, ZFAND2B, ZFAND3, ZFAND3-DT, ZFAND5, ZFAND6, ZFAS1, ZFC3H1, ZFHX3, ZFHX3-AS1, ZFP1, ZFP14, ZFP30, ZFP36L1, ZFP36L2, ZFP37, ZFP62, ZFP64, ZFP69, ZFP91, ZFPL1, ZFPM2, ZFTA,
ZFTRAF1, ZFX-AS1, ZFYVE1, ZFYVE16, ZFYVE21, ZFYVE28, ZGPAT, ZGRF1, ZHX1, ZHX1-C8orf76, ZHX3, ZIC5, ZIK1, ZKSCAN2, ZKSCAN2-DT, ZKSCAN5, ZMAT2, ZMIZ1, ZMIZ1-AS1, ZMIZ2, ZMPSTE24, ZMYM2, ZMYM3, ZMYM4, ZMYM5,
ZMYM6, ZMYND15, ZMYND19, ZMYND8, ZNF10, ZNF106, ZNF107, ZNF133, ZNF138, ZNF140, ZNF143, ZNF143-AS1, ZNF146, ZNF148, ZNF160, ZNF165, ZNF18, ZNF180, ZNF181, ZNF185, ZNF189, ZNF2, ZNF200, ZNF205, ZNF207,
ZNF211, ZNF213, ZNF213-AS1, ZNF217, ZNF219, ZNF22-AS1, ZNF223, ZNF225, ZNF226, ZNF227, ZNF229, ZNF23, ZNF230, ZNF230-DT, ZNF236-DT, ZNF24, ZNF248, ZNF25, ZNF25-DT, ZNF251, ZNF252P, ZNF252P-AS1, ZNF256, ZNF26, ZNF260,
ZNF263, ZNF266, ZNF268, ZNF271P, ZNF274, ZNF276, ZNF277, ZNF280B, ZNF280D, ZNF285, ZNF287, ZNF292, ZNF30, ZNF300, ZNF304, ZNF316, ZNF317, ZNF318, ZNF319, ZNF322, ZNF326, ZNF329, ZNF331, ZNF333, ZNF335,
ZNF337, ZNF341-AS1, ZNF350, ZNF354A, ZNF358, ZNF365, ZNF367, ZNF383, ZNF384, ZNF385A, ZNF398, ZNF407, ZNF407-AS1, ZNF41, ZNF414, ZNF416, ZNF423, ZNF426, ZNF426-DT, ZNF428, ZNF432, ZNF436, ZNF436-AS1, ZNF438, ZNF443,
ZNF445, ZNF446, ZNF449, ZNF460, ZNF460-AS1, ZNF48, ZNF484, ZNF487, ZNF488, ZNF496, ZNF501, ZNF502, ZNF507, ZNF511, ZNF511-PRAP1, ZNF514, ZNF518A, ZNF521, ZNF524, ZNF525, ZNF532, ZNF540, ZNF543, ZNF544, ZNF547,
ZNF548, ZNF549, ZNF550, ZNF552, ZNF554, ZNF559, ZNF559-ZNF177, ZNF561, ZNF561-AS1, ZNF562, ZNF564, ZNF565, ZNF566, ZNF566-AS1, ZNF568, ZNF569, ZNF570, ZNF571, ZNF573, ZNF574, ZNF576, ZNF577, ZNF584, ZNF585A, ZNF585B,
ZNF586, ZNF587B, ZNF589, ZNF593, ZNF594, ZNF594-DT, ZNF606, ZNF606-AS1, ZNF611, ZNF614, ZNF623, ZNF628, ZNF638, ZNF639, ZNF644, ZNF646, ZNF649, ZNF649-AS1, ZNF652, ZNF652-AS1, ZNF653, ZNF654, ZNF655, ZNF660, ZNF664,
ZNF668, ZNF670, ZNF670-ZNF695, ZNF672, ZNF684, ZNF688, ZNF689, ZNF70, ZNF701, ZNF703, ZNF706, ZNF713, ZNF721, ZNF738, ZNF74, ZNF746, ZNF747, ZNF747-DT, ZNF749, ZNF75D, ZNF76, ZNF763, ZNF764, ZNF766, ZNF767P,
ZNF77, ZNF772, ZNF773, ZNF775, ZNF775-AS1, ZNF776, ZNF778, ZNF778-DT, ZNF782, ZNF787, ZNF789, ZNF79, ZNF793, ZNF793-AS1, ZNF8, ZNF8-DT, ZNF8-ERVK3-1, ZNF805, ZNF821, ZNF829, ZNF83, ZNF830, ZNF839, ZNF843, ZNF845,
ZNF852, ZNF879, ZNF891, ZNF92, ZNF93, ZNFX1, ZNG1A, ZNG1B, ZNG1E, ZNHIT2, ZNRD2, ZNRF1, ZNRF2, ZNRF3, ZPR1, ZRANB3, ZRSR2, ZSCAN18, ZSCAN21, ZSCAN30, ZSCAN9, ZSWIM2, ZSWIM4, ZSWIM6, ZSWIM7,
ZSWIM8, ZWILCH, ZWINT, ZYG11B, ZYX, ZZEF1

Factor: ZFP42 (ZFP42 zinc finger protein)
